Organism: Homo sapiens
Source: Harmonizome
Disease-gene interactions from manually curated literature

GLA (Angiokeratoma)
KRT17 (Steatocystoma Multiplex; Multiple, localized or widespread, asymptomatic or inflammatory dermal cysts involving the pilosebaceous units. Lesions can appear anywhere on the body, but steatocystoma multiplex is more commonly involved with those areas of the skin with a high density of developed pilosebaceous units (e.g., the axilla, groin, neck, and proximal extremities). (Human Phenotype Ontology, HP_0012035))
WT1 (Meacham Winn Culler syndrome; Meacham syndrome is a multiple malformation syndrome characterized by congenital diaphragmatic abnormalities, genital defects and cardiac malformations. (Orphanet Rare Disease Ontology, Orphanet_3097))
SIX3 (Holoprosencephaly 2)
LTF (Candidiasis, Oral)
CYP17A1 (Oligomenorrhea; Infrequent menses (less than 6 per year or more than 35 days between cycles). (Human Phenotype Ontology, HP_0000876))
SOX17 (VESICOURETERAL REFLUX 3)
SMARCA2 (Nicolaides Baraitser syndrome)
IL1A, IL1B, FGFR2, ALOX12, IL6, IL1R1 (Burns, Chemical)
PLAT (Meningoencephalitis; A central nervous system disease that involves encephalitis which occurs along with meningitis. (Human Disease Ontology, DOID_10554))
FLVCR2 (Encephaloclastic Proliferative Vasculopathy)
GALNS, GLB1 (Mucopolysaccharidosis IV; A mucopolysaccharidosis characterized by a deficiency of the lysosomal enzymes galactose 6-sulfate sulfatase (Type A) or beta-galactosidase (Type B) needed to break down the keratan sulfate sugar chain. (Human Disease Ontology, DOID_12804))
ENTPD6, HRAS, FGFR3 (Seminoma; A germinoma that has_material_basis_in cells that make sperm and eggs. (Human Disease Ontology, DOID_4440))
HYCC1 (Leukodystrophy, Hypomyelinating, 5)
LMX1B (Nail-Patella Syndrome; OMIM mapping confirmed by DO. [SN]. (Human Disease Ontology, DOID_9467))
PCSK5, CHRNA7 (Hernia, Umbilical)
TOP2A, SERPINB5 (Hemangioendothelioma)
CHEK2 (Li-Fraumeni Syndrome; An autosomal dominant disease characterized by increases risk of developing several types of cancer, including breast cancer, osteosarcomata and soft tissue sarcomata. (Human Disease Ontology, DOID_3012))
MED12 (Lujan Fryns syndrome; The Lujan-Fryns syndrome or X-linked mental retardation (XLMR) with marfanoid habitus syndrome is a syndromic X-linked form of intellectual disability, associated with tall, marfanoid stature, distinct facial dysmorphism and behavioral problems. (Orphanet Rare Disease Ontology, Orphanet_776))
AICDA, BCR (Blast Crisis)
CACNB2 (Brugada Syndrome 4)
E11S (Echo Virus 11 Sensitivity)
ERCC4 (XFE Progeroid Syndrome)
CYP19A1 (Sexual Infantilism)
PTPN11, KRAS, BRAF, HRAS, MAP2K2, MAP2K1 (Costello Syndrome; OMIM mapping confirmed by DO. [SN]. (Human Disease Ontology, DOID_0050469))
HPSE2 (Urofacial syndrome; An autosomal recessive disease that is characterized by inverted facial expressions in association with a severe and early-onset form of dysfunctional urinary voiding. (Human Disease Ontology, DOID_0050816))
FLG (Ichthyosis Vulgaris; OMIM mapping confirmed by DO. [SN]. (Human Disease Ontology, DOID_1702))
ERCC6, UVSSA (UV-SENSITIVE SYNDROME 1)
PRKAR1A, CNC2 (Carney Complex; An autosomal dominant disease characterized by myxomas, spotty pigmentation of the skin and endocrine overactivity. (Human Disease Ontology, DOID_0050471))
TTBK2 (Spinocerebellar Ataxia 11)

Collection: CTD Gene-Disease Associations
